Organism: Gallus gallus
Source: Gene Ontology annotations
Aspect: biological process
Evidence codes: IEA electronic annotation; ISS sequence or structural similarity

Genes annotated directly (3):
- CHP1 (calcineurin like EF-hand protein 1): involved in, ISS
- IGF1 (insulin like growth factor 1): involved in, IEA
- PLCB1 (phospholipase C beta 1): involved in, IEA

Further genes annotated to more specific terms (5):
- TCF7L2 (transcription factor 7-like 2 (T-cell specific, HMG-box))
- CTNNB1 (catenin beta 1)
- ABCA2 (ATP binding cassette subfamily A member 2)
- IHH (indian hedgehog)
- RECK (reversion inducing cysteine rich protein with kazal motifs)

GO term: positive regulation of glycoprotein biosynthetic process
Any process that increases the rate, frequency, or extent of the chemical reactions and pathways resulting in the formation of a glycoprotein, a protein that contains covalently bound glycose (i.e. monosaccharide) residues; the glycose occurs most commonly as oligosaccharide or fairly small polysaccharide but occasionally as monosaccharide.
Identifier: GO:0010560
Parent terms: is a positive regulation of macromolecule biosynthetic process; is a regulation of glycoprotein biosynthetic process; is a positive regulation of glycoprotein metabolic process
Regulates: positively regulates glycoprotein biosynthetic process
Child terms with annotated genes: positive regulation of amyloid precursor protein biosynthetic process (2); positive regulation of proteoglycan biosynthetic process (3); positive regulation of protein O-linked glycosylation (2)
